# spindle assembly checkpoint (GO:0071173)

Organism: Danio rerio
Source: FishEnrichr library GO Biological Process 2018
Set type: genes annotated to a Gene Ontology biological process

Genes (11):
mad1l1, tprb, znf207b, bub1ba, bub1bb, bub1, znf207a, zw10, bub3, klhl22, tpra
